Organism: Homo sapiens
Source: Enrichr library Rummagene transcription factors
Set type: gene sets mined from supplementary tables of open-access papers
Resource: https://rummagene.com/

Genes (44):
ABHD2, ANGPT2, APC2, ARPP21, ATP10D, CDC14B, CDC14C, CKS1B, COL5A2, CPE, EFNB2, EIF5B, ENPP4, ENSA, GRB10, GREM1, H2AC4, H2AC8, HNRNPA3, HOXB6, HTATIP2, KLF9, LCAT, LRIG1, LST1,
LY6E, MAVS, MBP, OGFOD3, PAIP2B, PIPOX, PPP1R16B, SEC14L1, SETBP1, SNAP25, SPARC, SPTBN1, SYNGR3, TAC3, UCP2, VAV3, ZFP36L2, ZNF45, ZNF516

Gene set: PMC3729040-NIHMS474885-supplement-1.pdf-19-SMAD1 SMAD1
Study: PMC3729040
